# arrhythmogenic right ventricular dysplasia 13

Organism: Rattus norvegicus
Source: Rat Genome Database disease ontology annotations
Evidence codes: ISO sequence orthology

An arrhythmogenic right ventricular dysplasia that has material basis in heterozygous mutation in the CTNNA3 gene on chromosome 10q21.

Genes annotated directly (1):
- Ctnna3 (catenin alpha 3): ISO from OMIM; ISO from ClinVar PMID:16199547

Identifier: DOID:0110084
Synonyms: arrhythmogenic right ventricular cardiomyopathy 13; ARVC13; ARVD13; familial arrhythmogenic right ventricular dysplasia 13
Parent terms: is a arrhythmogenic right ventricular cardiomyopathy; is a autosomal dominant disease
